Transcription factor: TSHZ3 (teashirt zinc finger homeobox 3)
Species: Homo sapiens
Database: ChEA3 tissue library, all tissues
Content: genes co-expressed with the factor in samples of this tissue

Co-expressed genes (300):
ORC6, RPS3AP24, RP11-21G15.1, TRUB2, TBC1D30, ZNF506, ZNF583, TSPAN10, RP11-624D20.1, ABCB5, TNPO1, KRT18P35, RP1-272E8.1, GJC1, CEACAMP10, TIMP2, ADGRA2, DDR2, KRT40, KCNA1, COL6A3, RNF146, COL6A1, NEK5, LRP1,
RP11-46I8.1, CKAP4, EFEMP2, RCN3, ADAMTS2, PDGFRB, MYEF2, CD248, COL6A2, EMILIN1, RP11-5N19.3, MRC2, COL1A1, LTBP2, ZNF735, UPF3B, MMP2, MXRA8, PXDN, MRGPRF, CDH11, PCOLCE, ARHGEF12, MKRN4P, TNRC6A,
MIGA2, CAVIN1, OLFML3, COL16A1, KRT18P15, ACBD4, SSC5D, FBN1, CAMK1D, SH3PXD2A, SH3PXD2B, GREM1, FSTL1, LOXL1, COL5A1, KANK2, CTD-2575K13.6, CCDC80, C15orf62, THY1, DDX6P2, EHD2, RECK, PLA2G15, MMP14,
PARVA, COLEC11, IRAG1, ATP13A5, TPM4, SULF1, SLIT3, COL12A1, ANKRD20A10P, ZYX, SNX18, FBLN5, SCARF2, NDST1, EVC, SIRPA, CALD1, CLMP, LOX, TAGLN, LOXL2, SNX19, TFE3, PRRX1, GHSR,
MYL9, SGCB, DKK3, LPAR1, CREB3L1, PAMR1, GAS6, MYLK, COL1A2, SPRING1, B3GNT9, HEG1, BNC2, TWIST2, FN1, GPR176, LAMC1, VASN, SEC24D, AC129778.2, SLC13A4, ATP2B4, PCDHGB5, ZNF469, WNT5A,
FAM169A, DAPK2, TMEM119, APOBEC3A, ALDH1L2, COL3A1, JCAD, ADAM33, AF165138.7, ANTXR1, NID2, BDKRB2, IL17RA, ISLR, PCDHGA12, RP11-271C24.3, CHST12, PRKCA, LTBP1, FRMD6, CCDC9B, FAM20C, CTIF, HAP1, BDNF,
SLC25A34, SPARC, VEGFC, SLC36A1, GABRB1, GPX1P2, TRIM8, PYGO1, ADORA3, BGN, CDKL5, ACTN1, AFAP1, TARDBPP1, TGFBI, PODN, ANGPTL2, RP11-397G5.2, SELENON, BMPR2, RPS6KA2, KIRREL1, EXT1, PSMC1P12, GOSR1,
DMRTA2, CLIC4, CALU, SLC22A25, ITGBL1, RIPPLY3, RUSC2, TLR6, PLEKHO2, ZMIZ1, POMK, MSN, AP000654.5, IGFBP4, LAYN, FLT3LG, CEMIP, FKBP9, PIP5K1C, SKI, COPZ2, TMEM65, RP11-404P21.8, MATN4, FBLN2,
PDZRN3, COL5A2, C1R, GATD1, MFAP4, PDGFRA, PKD2, HTRA1, ZSWIM6, ITGA11, MARCHF4, ARHGEF17, PTGFR, P3H3, CDC42EP3, DNAJB5, ADAMTSL1, MXRA7, KCNMA1, PPP1R18, PDLIM7, PHLDB1, ENG, GAS1, ZCCHC24,
DCHS1, RP3-403A15.5, WNT5B, PDCD1LG2, ADAMTS1, PATE1, AC008522.1, ATOSB, DAB2, CHPF2, GPC1, OLFML2B, MICAL2, XYLT1, LATS2, TLR2, XPR1, TRAM2, NID1, NFATC4, TNFRSF11B, ARHGEF40, PMCHL1, GNAI2, KANSL1,
TECPR2, FBLN1, TGFB1I1, TLN1, TPM2, IGFBP5, DOCK4, SASH1, ARHGEF11, C5AR1, ERV3-1, OPHN1, NGF, ELN, MARVELD1, PTK7, LAMA4, ITGB1, SERPINH1, RBMS1, TWIST1, ADD1, PLPPR2, PRRX2, MXRA5,
TBC1D10B, POFUT2, NOTCH2, GRAMD2B, METRNL, SGIP1, THBS1, SMAD2, WDFY3, TCF21, IGFBP6, RBFOX2, METTL2A, LRRC17, ABL1, LGALS1, FOXL1, FOXF1, FERMT2, IGF2R, TEKTIP1, SEPTIN11, MYO9B, GLG1, FZD1
